positive regulation of protein localization to nucleus (GO:1900182)
Mus musculus, miEAA, GO Annotations mature

microRNAs (1):
- mmu-miR-29b-1-5p
